Gene set: activation of GTPase activity
Species: Homo sapiens
Database: Harmonizome dataset GO Biological Process Annotations 2023
Link: http://amigo.geneontology.org/amigo/term/GO_0090630
Set type: biological process
Association: gene-biological process associations from curated gene annotations
Measurement: association by literature curation

Genes (103):
ABR, AGAP1, AGAP11, AGAP2, AGAP3, AGAP4, AGAP5, AGAP6, AGAP7P, AGAP9, APC2, ARHGAP22, ARHGAP24, ARHGAP25, ARHGAP29, ARHGAP42, ARHGAP45, ARHGEF10, ARHGEF15, ARHGEF16, ARHGEF19, ARHGEF26, ARHGEF5, BCAS3, BCR,
CCDC125, CCL21, CCR7, CORO1C, CXCL13, DOCK7, ECT2, EPHA1, EPHA2, EVI5, EVI5L, FOXJ1, GARNL3, GMIP, GPR65, GRTP1, LOC102723859, MTSS2, NGEF, NTF3, NTRK3, PIP5K1A, RALGAPA1, RALGAPA2, RALGAPB,
RANGAP1, RAP1GAP, RAP1GAP2, RASGRF1, RASGRP1, RHOG, SCRIB, SGSM1, SGSM2, SGSM3, SIPA1, SIPA1L1, SIPA1L2, SIPA1L3, SLC27A4, SYDE1, SYDE2, TAX1BP3, TBC1D1, TBC1D10A, TBC1D10B, TBC1D10C, TBC1D12, TBC1D13, TBC1D14,
TBC1D15, TBC1D16, TBC1D17, TBC1D2, TBC1D21, TBC1D22A, TBC1D22B, TBC1D25, TBC1D26, TBC1D2B, TBC1D30, TBC1D3B, TBC1D3C, TBC1D3F, TBC1D3H, TBC1D3K, TBC1D4, TBC1D5, TBC1D7, TBC1D8, TBC1D8B, TBC1D9, TBC1D9B, TBCK, TIAM1,
TIAM2, TSC1, USP6NL
